Organism: Homo sapiens
Source: ChEA3 tissue library, retina
Content: genes co-expressed with the factor in samples of this tissue

Co-expressed genes (300):
PNPLA1 FMO8P SHISAL2B DDN FMO9P FAM163A MTATP6P15 MTCO2P15 POLR3G DCAF4L1 ZNF695 SUN3 CBLIF RABEPK FSCN1P1 C3orf80 AC005741.2 KRTAP3-1 HSPA6 WDR12 SLC10A1 SMC6 DPRXP2 RP11-296O14.1 FAAHP1
DHFRP2 LIN28B AC090625.1 TRIM51CP NMD3P1 PRAMEF9 ZDHHC23 OLAH POLR3D F12 TPMTP2 RP11-613M10.8 RP11-641C17.4 DDX1 EFCAB10 H1-6 FMO10P OR13A1 MYCN RP11-351E7.2 CNN2P10 AC068135.1 ANKRD18B TXNRD3 RP4-668E10.3
CTD-2007F2.1 RP1-39G22.4 RP11-119H12.4 MARK2P15 SLC68A1 RP11-445P19.2 PUS7 FMO11P RPL4P2 LRRIQ3 MROH9 FOXD4 ZDHHC22 HNRNPLP2 PGAM1P10 KLRG2 AGMAT GEN1 RP11-293G6__B.8 TERB2 PPAT RP11-109N23.5 RP11-310A13.2 RP11-556G22.1 DUSP2
ARL2BPP4 RP11-10A2.1 ECPAS RP13-225O21.5 U91328.2 ACTL8 NBAS KRT18P7 ADH5P3 AMN RP11-107P7.1 AC106901.1 MCM10 RP11-602M11.4 RP11-365D9.1 CTD-2108O9.4 PRAMEF26 ITPRIPL1 RP1-66H9.1 SNX18P7 C9orf153 UROC1 PANO1 RP11-32P22.1 RPL7P39
CTD-2266L18.1 GS1-111G14.1 SLC25A6P5 RPL7L1P2 MTND5P40 ARHGAP9 NUCLEOLINP1 ETV3L RP11-44F21.4 TRIM60P17 RP11-165N19.2 TRAF3 RP4-735N21.1 CPSF2 MTND1P36 RP11-746P2.6 RP11-567G24.1 RP1-99E18.2 KNOP1P4 RP11-449H3.2 NCR3LG1 TFF2 RP1-206D15.5 RP11-479I16.2 EGR4
DOCK8-AS1 SLC26A8 SSU72L6 RP11-393M18.5 ATP5PBP4 AC243790.1 EDDM3CP NIT2 DCAF4 RAPGEF5 MTATP6P30 RP11-109N23.6 RP11-5A11.2 NUDT19P5 RAP1BP2 RP11-173E2.1 RP11-429P7.1 OR7E31P MTCO3P21 RP11-261B23.1 IL2 TBC1D4 CYP27B1 NDUFAF4P4 RCC2P4
FMO3 AC090945.1 RP1-102G20.2 TMEM184A RP11-296O14.2 OSTCP8 CTD-2285G11.1 PNPT1 RP11-491H9.3 ABCF2P2 CLDN18 RP11-819M15.1 GJC2 FRG1KP RP11-18B3.2 HMGB1P46 SUMO2P14 RP1-62D2.4 AC005229.5 GEMIN5 PTGFR PAX5 RP11-345I18.4 RP11-641C17.3 MRPS17
GABRA5 EIF1P1 RP11-735A19.2 SLC44A1 CCNL2P1 AC104304.4 MTCO3P15 RP11-486B10.4 UTP11 AC004556.1 PROX2 ZNF101P2 RP11-71H17.1 SLC66A2P1 COA8 PTPRVP RPL5P8 H4C10P CR392000.1 RP11-588D3.1 NIPA2P1 ZNF727 RP4-668E10.2 RP11-49G2.4 RP11-390G14.1
SSBP1 ROBO2P1 RP11-503N18.5 RP11-214O14.1 HNRNPMP1 RP11-578F21.1 ZFP42 IFIT1P1 RP11-810D13.1 KARS1P1 WDR3 COA7 SLC39A11 RP11-436M15.1 ANKRD30BP3 MRPL35P3 RP11-432I13.6 RP13-395E19.4 FAM163B DDX55 C9orf43 CTD-2651C21.3 RP11-224O19.4 SETP10 RP11-746P2.3
AC006499.4 CATSPER2P1 RBBP4P1 SERPINA15P LA16C-3G11.7 MTCO1P15 BRD7P4 ASCL5 NLN RP11-9L18.2 CTD-2270N23.1 RP11-33E24.3 AC113404.1 ZNG1A ZNF485 RP1-34B20.19 RP11-423F24.3 RP11-1H8.1 GALNT14 RP11-708L7.9 ATAD3B MYO1G SNRPGP1 VRK1 PPIHP1
EIF3LP1 RAD51AP2 SCLY RP11-956A19.1 FDPSP1 RP11-844P9.4 RP11-270L13.1 GEMIN2 QSOX2 H2BC6 RP11-430C7.2 RP11-422P24.9 SRFBP1 MTHFD2P3 RPUSD4 RP11-499P1.1 CLIC2 TRIM49B RP11-119H12.5 HUS1 PRXL2C MRPL3 ZMYND19P1 GTF3AP5 ZYG11A
FAM9C UTP15 GNL2 RPL23AP39 NR5A1 KCNK5 MTND2P26 KLB PSMA3P1 DPRXP1 TCF24 DEPDC4 LYPD2 GPR151 RP11-340I6.4 COQ10BP2 LDHC SCOCP1 RP11-313C15.2 NDUFA3P3 RP11-432M8.8 ACTG1P21 RP11-99A14.1 AC079355.1 ADAMTS8

Transcription factor: HLX (H2.0 like homeobox)
